# Neutrophil Actin Dysfunction

Organism: Homo sapiens
Source: Harmonizome dataset DisGeNET Gene-Disease Associations
Set type: disease
Association: gene-disease associations curated from genetic association studies
Measurement: genetic association by data aggregation from genome-wide association and other genetic association studies

Genes (7):
IL22, IL1B, APOE, IL18, LAMC2, CSF2, SESN2

Link: https://www.disgenet.org/browser/0/1/0/C1850380
